Set: TIE1
Organism: Homo sapiens
Source: Harmonizome dataset KEA Substrates of Kinases
Set type: kinase
Association: substrate-kinase associations from low-throughput or high-throughput phosphoproteomics data
Measurement: association by data aggregation
tyrosine kinase with immunoglobulin-like and EGF-like domains 1. This gene encodes a member of the tyrosine protein kinase family. The encoded protein plays a critical role in angiogenesis and blood vessel stability by inhibiting angiopoietin 1 signaling through the endothelial receptor tyrosine kinase Tie2. Ectodomain cleavage of the encoded protein relieves inhibition of Tie2 and is mediated by multiple factors including vascular endothelial growth factor. Alternatively spliced transcript variants encoding multiple isoforms have been observed for this gene. [provided by RefSeq, Nov 2011] (NCBI Entrez Gene Database, 7075)
Link: http://www.ncbi.nlm.nih.gov/gene/7075

Genes (2):
- TIE1 (tyrosine kinase with immunoglobulin like and EGF like domains 1)
- TEK (TEK receptor tyrosine kinase)
